# increased kidney apoptosis

Organism: Mus musculus
Source: Mouse Genome Informatics, Mammalian Phenotype annotations of single-gene genotypes

increase in the number of cells of the kidney undergoing programmed cell death

Genes whose perturbation gives this phenotype (28):
- Fgfrl1 (fibroblast growth factor receptor-like 1): Fgfrl1<tm1True>/Fgfrl1<tm1True> PMID:19715689
- Polb (polymerase (DNA directed), beta): Polb<tm1.1Jbsw>/Polb<tm1.1Jbsw> PMID:22493258
- Hspa1b (heat shock protein family A (Hsp70) member 1B): Hspa1b<tm1Jss>/Hspa1b<tm1Jss> PMID:12189176
- Dspp (dentin sialophosphoprotein): Dspp<tm1Kul>/Dspp<tm1Kul> PMID:16937369
- Notch2 (notch 2): Notch2<tm1Grid>/Notch2<tm1Grid> PMID:11171333
- Galnt3 (polypeptide N-acetylgalactosaminyltransferase 3): Galnt3<tcal>/Galnt3<tcal> PMID:22912827
- Umod (uromodulin): Umod<em1Duf>/Umod<+> PMID:28990932
- Lin7c (lin-7 homolog C, crumbs cell polarity complex component): Lin7c<tm1Dsb>/Lin7c<tm1Dsb> PMID:17923534
- Crim1 (cysteine rich transmembrane BMP regulator 1): Crim1<Gt(KST264)Byg>/Crim1<Gt(KST264)Byg> PMID:22488641
- Ret (ret proto-oncogene): Ret<tm11(RET)Jmi>/Ret<tm11(RET)Jmi> PMID:16452504
- Alms1 (ALMS1, centrosome and basal body associated): Alms1<L2131X>/Alms1<L2131X> PMID:17206865
- Fryl (FRY like transcription coactivator): Fryl<Gt(Ayu21-T312)Imeg>/Fryl<Gt(Ayu21-T312)Imeg> PMID:29409347
- Gstz1 (glutathione transferase zeta 1 (maleylacetoacetate isomerase)): Gstz1<tm1Jmfc>/Gstz1<tm1Jmfc> PMID:12052898
- Nos3 (nitric oxide synthase 3, endothelial cell): Nos3<tm1Unc>/Nos3<tm1Unc> PMID:19036847
- Pou3f3 (POU domain, class 3, transcription factor 3): Pou3f3<tm1Tno>/Pou3f3<tm1Tno> PMID:12925600
- Fen1 (flap structure specific endonuclease 1): Fen1<tm3.1Bhsh>/Fen1<tm3.1Bhsh> PMID:17589521
- Lrrk2 (leucine-rich repeat kinase 2): Lrrk2<tm2.1Shn>/Lrrk2<tm2.1Shn> PMID:20457918
- Osr1 (odd-skipped related transcription factor 1): Osr1<tm1Jian>/Osr1<tm1Jian> PMID:16223478
- Pax2 (paired box 2): Pax2<tm2(Pax5)Mbu>/Pax2<tm2(Pax5)Mbu> PMID:10934015; Pax2<1Neu>/Pax2<+> PMID:10587573; Pax2<1Neu>/Pax2<+> PMID:16609680
- Fat4 (FAT atypical cadherin 4): Fat4<tm1.1Hmc>/Fat4<tm1.1Hmc> PMID:21303848
- Bcl2 (B cell leukemia/lymphoma 2): Bcl2<tm1Dlo>/Bcl2<tm1Dlo> PMID:8623928; Bcl2<tm1Sjk>/Bcl2<tm1Sjk> PMID:8760259
- Lgr4 (leucine-rich repeat-containing G protein-coupled receptor 4): Lgr4<tm1.2Knis>/Lgr4<tm1.2Knis> PMID:22738954
- Pkd2 (polycystin 2, transient receptor potential cation channel): Pkd2<tm1Som>/Pkd2<tm2Som> PMID:20093497
- Lama5 (laminin, alpha 5): Lama5<tm3Jhm>/Lama5<tm3Jhm> PMID:16790509
- Rrm2b (ribonucleotide reductase M2 B (TP53 inducible)): Rrm2b<tm1Ynak>/Rrm2b<tm1Ynak> PMID:12858174; Rrm2b<Gt(OST85254)Lex>/Rrm2b<Gt(OST85254)Lex> PMID:15723268
- Tfap2b (transcription factor AP-2 beta): Tfap2b<tm1Rbu>/Tfap2b<tm1Rbu> PMID:9271117
- Bag6 (BCL2-associated athanogene 6): Bag6<tm1Pmc>/Bag6<tm1Pmc> PMID:16287848
- Nfat5 (nuclear factor of activated T cells 5): Nfat5<tm1Rao>/Nfat5<tm1Rao> PMID:14983020

Further genes annotated to more specific terms (15):
Hells, Cd59a, Mafb, Bcl2l11, Itga1, Trpv5, Fas, Hmox1, Ccni, Dcn, C1qa, Pkhd1, Mocos, Glis2, Tnfaip2

Identifier: MP:0011368
Synonyms: increased renal apoptosis
Parent terms: is a increased apoptosis; is a abnormal kidney apoptosis
Child terms with annotated genes: increased renal tubule apoptosis (13); increased podocyte apoptosis (2); increased renal glomerulus apoptosis (7)
